# A498 KIDNEY TenPx05

Organism: Homo sapiens
Source: Enrichr library CCLE Proteomics 2020
Set type: proteins with high abundance in a cell line or tissue by mass spectrometry
Resource: https://portals.broadinstitute.org/ccle

Genes (232):
MTFR1, PFKP, VPS37A, PDE5A, ALK, PARG, TYK2, APOL1, DLG5, YWHAQ, DCAF17, SDCCAG8, CDK14, PDXK, TBC1D2, NR4A3, ATP8B1, DOK1, PITPNM2, ZNF354A, KIFC3, UGDH, CD7, RAPGEF3, AKR1B15,
HLA-DQB2, FGF2, PGRMC2, TNFRSF13B, PLA2G12B, YTHDF3, LIPC, SPINK1, AKR1C3, CARD10, CYP11A1, RIN2, CPEB3, PRKCA, IGLC2, PHKB, GJA1, SH3GL1, UGT2B7, UBALD2, OCC1, KLC3, UBN2, WDSUB1, EHD2,
NPHP4, NDRG1, NACC1, GLIPR2, TBC1D8B, ABTB2, POU4F1, DNAJB5, FBXL8, NBEAL1, DPYSL3, RIPOR1, SRC, PAPSS2, CPA4, ARHGEF5, CYP4F12, CXCR4, LIMS2, ATP8B2, PDLIM1, SEMA4B, MYL6, NEFM, KCTD10,
TRIM31, CNEP1R1, PLSCR3, CAPN8, TMOD3, RIC8A, SEC24D, TIGD1, SULT1A1, ADCK1, JAKMIP2, GFRA2, DNM1, KCTD13, CST1, SLC16A3, TANC2, NVL, SEMA6B, RIC1, ACTN2, MYL9, MAP7D2, CDIN1, RGP1,
CD70, TBC1D8, STARD9, AGFG2, TLN1, NXN, TUBA4A, RGS1, MTCL1, TALDO1, EPHX1, TXNRD1, SPOP, JCAD, DNM2, WWC2, AKR1D1, ASGR2, SHC4, AKR1B1, MAP1B, TAGLN2, CCDC144A, ASPHD1, HTR2B,
PLAA, UBA6, PRKCG, IDH2, PDZK1IP1, NPHP3, LRRK2, TUT7, CNN2, PNPLA2, MYH3, CDCP1, LY96, KIAA0513, CLEC2B, ENPEP, RRM2B, NR3C2, PROC, GCLM, UBAP1, TMEM200A, YWHAG, NAV3, CRYZ,
ANXA4, GNB2, RTKN, MLH3, KLHL21, ANGPTL4, PTGR1, NLRP1, BEND5, COL7A1, SELENOM, CDK18, SLC4A4, PGAP2, DMTN, GRIA1, RBM38, GAL3ST1, RNASET2, IFNAR1, KIF21B, SORCS2, PLEKHA2, SDC1, ZYX,
FLNC, RIPK2, SPINK5, EPS8L2, CEP63, TPM1, BBS1, BLVRB, GNA12, PLEKHJ1, SORBS3, GNG10, OLAH, TSHZ1, ALDH1A1, ARHGAP1, SYCP1, BASP1, HNF4A, ADGRB1, RIPK4, ABTB3, ALDH1A2, ITSN1, PIWIL2,
ZNF701, WSB1, USP53, WDFY2, ANKRD18B, ZSCAN12, HSPB1, PLIN3, FAS, SCN3A, PPP1R13L, TAX1BP3, SV2B, CCNB3, LRRC8E, GPR155, TUSC1, KCTD5, KCTD9, NTPCR, ITIH5, TMEM176B, RTL1, ABCA1, ARFGAP1,
RUSC2, AKR1B10, MOB3A, SULT1A3, SLC22A3, NHERF1, TCP11L1
